# D-xylulokinase activity

Organism: Mus musculus
Source: Gene Ontology annotations
Aspect: molecular function
Evidence codes: IBA biological aspect of ancestor; IEA electronic annotation; ISO sequence orthology; ISS sequence or structural similarity

Catalysis of the reaction: D-xylulose + ATP = D-xylulose 5-phosphate + ADP + H+.

Genes annotated directly (1):
- Xylb (xylulokinase homolog (H. influenzae)): enables, IEA; ISS; IBA; ISO; 1 more

Identifier: GO:0004856
Parent terms: is a phosphotransferase activity, alcohol group as acceptor; is a carbohydrate kinase activity
